metanephros morphogenesis
Homo sapiens, Gene Ontology annotations

The process in which the anatomical structures of the metanephros are generated and organized.

Identifier: GO:0003338
Parent terms: is a kidney morphogenesis; part of metanephros development
Child terms with annotated genes: metanephric part of ureteric bud development (4); regulation of metanephros size (2); metanephric nephron morphogenesis (17)
Aspect: biological process
Evidence codes: ISS sequence or structural similarity

Genes annotated directly (1):
- WNT7B (Wnt family member 7B): involved in, ISS

Further genes annotated to more specific terms (20):
AGTR2, CALB1, FOXJ1, GDNF, GREM1, HES1, HES5, KIF26B, LGR4, LHX1, PAX2, PAX8, PKD1, PKD2, SALL1, SIX2, SMO, SOX8, SOX9, WT1
